Organism: Mus musculus
Source: Gene Ontology annotations
Aspect: biological process
Evidence codes: IDA direct assay

Genes annotated directly (1):
- Bok (BCL2-related ovarian killer): involved in, IDA PMID:23429263

Further genes annotated to more specific terms (26):
- Cck (cholecystokinin)
- Dnase1l3 (deoxyribonuclease 1-like 3)
- Hnf1a (HNF1 homeobox A)
- Blvra (biliverdin reductase A)
- Endog (endonuclease G)
- Dnase2a (deoxyribonuclease II alpha)
- Ern2 (endoplasmic reticulum to nucleus signalling 2)
- Gper1 (G protein-coupled estrogen receptor 1)
- Foxl2 (forkhead box L2)
- Nme1 (NME/NM23 nucleoside diphosphate kinase 1)
- Exog (exo/endonuclease G)
- Col6a1 (collagen, type VI, alpha 1)
- Cd24a (CD24a antigen)
- Top2a (topoisomerase (DNA) II alpha)
- Dnase2b (deoxyribonuclease II beta)
- Vps54 (VPS54 GARP complex subunit)
- Kdm4a (lysine (K)-specific demethylase 4A)
- Dicer1 (dicer 1, ribonuclease type III)
- Acvr1c (activin A receptor, type IC)
- Cdk5rap3 (CDK5 regulatory subunit associated protein 3)
- Sharpin (SHANK-associated RH domain interacting protein)
- Blcap (bladder cancer associated protein)
- Dffa (DNA fragmentation factor, alpha subunit)
- Dffb (DNA fragmentation factor, beta subunit)
- Acin1 (apoptotic chromatin condensation inducer 1)
- Dedd2 (death effector domain-containing DNA binding protein 2)

GO term: cellular component disassembly involved in execution phase of apoptosis
The breakdown of structures such as organelles, proteins, or other macromolecular structures during apoptosis.
Identifier: GO:0006921
Parent terms: is a cellular component disassembly; part of execution phase of apoptosis
Child terms with annotated genes: apoptotic nuclear changes (26)
